Organism: Homo sapiens
Source: miEAA, miRWalk Pathways mature

microRNAs (116):
hsa-miR-29c-3p, hsa-miR-26b-5p, hsa-miR-10b-5p, hsa-miR-324-5p, hsa-miR-1229-3p, hsa-miR-365a-3p, hsa-miR-142-3p, hsa-miR-200c-3p, hsa-miR-375-3p, hsa-miR-532-3p, hsa-miR-153-3p, hsa-miR-92a-3p, hsa-miR-361-5p, hsa-miR-324-3p, hsa-miR-485-5p, hsa-miR-124-3p, hsa-miR-133a-3p, hsa-miR-101-3p, hsa-miR-193b-3p, hsa-miR-145-5p, hsa-miR-608, hsa-miR-1285-3p, hsa-miR-34c-5p, hsa-miR-491-5p, hsa-miR-130a-3p,
hsa-miR-93-3p, hsa-let-7g-5p, hsa-miR-103a-3p, hsa-miR-125b-5p, hsa-miR-149-5p, hsa-miR-125a-5p, hsa-miR-136-5p, hsa-miR-200b-3p, hsa-miR-454-3p, hsa-let-7c-5p, hsa-miR-214-3p, hsa-miR-429, hsa-miR-484, hsa-miR-25-3p, hsa-miR-652-3p, hsa-miR-183-5p, hsa-miR-196b-5p, hsa-miR-7-5p, hsa-miR-203a-3p, hsa-miR-630, hsa-miR-181b-5p, hsa-miR-378a-3p, hsa-miR-204-5p, hsa-miR-194-5p, hsa-miR-155-5p,
hsa-miR-425-5p, hsa-miR-605-5p, hsa-miR-221-3p, hsa-miR-92b-3p, hsa-miR-222-3p, hsa-miR-195-5p, hsa-miR-32-5p, hsa-miR-192-5p, hsa-miR-33a-5p, hsa-miR-96-5p, hsa-miR-330-5p, hsa-mir-491, hsa-miR-24-2-5p, hsa-miR-320c, hsa-miR-34a-5p, hsa-miR-612, hsa-let-7a-5p, hsa-miR-181d-5p, hsa-miR-769-3p, hsa-miR-34b-3p, hsa-miR-215-5p, hsa-miR-148b-3p, hsa-miR-181c-5p, hsa-miR-380-5p, hsa-miR-449a,
hsa-miR-30c-5p, hsa-miR-181a-5p, hsa-miR-122-5p, hsa-miR-128-3p, hsa-miR-30d-5p, hsa-miR-335-5p, hsa-miR-18a-5p, hsa-miR-30a-5p, hsa-miR-15a-5p, hsa-miR-197-3p, hsa-miR-148a-3p, hsa-miR-138-5p, hsa-miR-19a-3p, hsa-miR-141-3p, hsa-miR-27a-3p, hsa-miR-16-5p, hsa-let-7e-5p, hsa-miR-29b-3p, hsa-miR-615-3p, hsa-miR-1-3p, hsa-miR-143-3p, hsa-miR-200a-3p, hsa-miR-106b-5p, hsa-miR-182-5p, hsa-miR-20a-5p,
hsa-miR-29a-3p, hsa-miR-21-5p, hsa-miR-34b-5p, hsa-miR-130b-3p, hsa-miR-19b-3p, hsa-miR-23b-3p, hsa-miR-150-5p, hsa-miR-504-5p, hsa-miR-377-3p, hsa-miR-17-5p, hsa-miR-15b-5p, hsa-miR-296-5p, hsa-miR-30b-5p, hsa-miR-24-3p, hsa-miR-196a-5p, hsa-miR-451a

microRNA set: hsa05014 Amyotrophic lateral sclerosis ALS
